Organism: Homo sapiens
Source: miEAA, miRPathDB GO Biological process mature

microRNAs (1):
hsa-miR-19a-3p

microRNA set: adenylate cyclase-activating adrenergic receptor signaling pathway
